Organism: Saccharomyces cerevisiae S288C
Source: Gene Ontology annotations
Aspect: molecular function
Evidence codes: IBA biological aspect of ancestor; IDA direct assay; IEA electronic annotation

Genes annotated directly (1):
- PGU1 (endo-polygalacturonase): enables, IDA PMID:10650215; IEA; IBA

GO term: polygalacturonase activity
Catalysis of the random hydrolysis of (1->4)-alpha-D-galactosiduronic linkages in pectate and other galacturonans.
Identifier: GO:0004650
Synonyms: endo-D-galacturonase activity; endo-polygalacturonase activity; endogalacturonase activity; endopolygalacturonase activity; poly(1,4-alpha-D-galacturonide) glycanohydrolase activity; poly-alpha-1,4-galacturonide glycanohydrolase activity
Parent terms: is a hydrolase activity, hydrolyzing O-glycosyl compounds
